Organism: Mus musculus
Source: miEAA, miRWalk GO mature

microRNAs (11):
mmu-miR-17-5p, mmu-miR-541-5p, mmu-miR-425-5p, mmu-miR-149-5p, mmu-miR-34b-5p, mmu-miR-301b-3p, mmu-miR-181a-5p, mmu-miR-24-3p, mmu-miR-26a-5p, mmu-miR-9-5p, mmu-miR-324-3p

microRNA set: GO0007031 peroxisome organization
